Organism: Homo sapiens
Source: Enrichr library CellMarker Augmented 2021
Set type: marker genes of a cell type
Resource: http://biocc.hrbmu.edu.cn/CellMarker/

Genes (100):
- AK6 (adenylate kinase 6)
- ATIC (5-aminoimidazole-4-carboxamide ribonucleotide formyltransferase/IMP cyclohydrolase)
- BANF1 (barrier to autointegration nuclear assembly factor 1)
- C1QBP (complement C1q binding protein)
- CACYBP (calcyclin binding protein)
- CCT4 (chaperonin containing TCP1 subunit 4)
- CCT8 (chaperonin containing TCP1 subunit 8)
- CDC123 (cell division cycle 123)
- CDKN3 (cyclin dependent kinase inhibitor 3)
- CENPW (centromere protein W)
- CHAC2 (ChaC glutathione specific gamma-glutamylcyclotransferase 2)
- CHCHD4 (coiled-coil-helix-coiled-coil-helix domain containing 4)
- CKS2 (CDC28 protein kinase regulatory subunit 2)
- COA6 (cytochrome c oxidase assembly factor 6)
- COPS3 (COP9 signalosome subunit 3)
- DCTPP1 (dCTP pyrophosphatase 1)
- DCUN1D5 (defective in cullin neddylation 1 domain containing 5)
- DKC1 (dyskerin pseudouridine synthase 1)
- DPM1 (dolichyl-phosphate mannosyltransferase subunit 1, catalytic)
- EEF1E1 (eukaryotic translation elongation factor 1 epsilon 1)
- ERH (ERH mRNA splicing and mitosis factor)
- FARSB (phenylalanyl-tRNA synthetase subunit beta)
- GAR1 (GAR1 ribonucleoprotein)
- GGCT (gamma-glutamylcyclotransferase)
- GMNN (geminin DNA replication inhibitor)
- GPN3 (GPN-loop GTPase 3)
- HPRT1 (hypoxanthine phosphoribosyltransferase 1)
- HSPE1 (heat shock protein family E (Hsp10) member 1)
- MAGOH (mago homolog, exon junction complex subunit)
- MCTS1 (MCTS1 re-initiation and release factor)
- MED10 (mediator complex subunit 10)
- METTL5 (methyltransferase 5, N6-adenosine)
- MIS18A (MIS18 kinetochore protein A)
- MRPL13 (mitochondrial ribosomal protein L13)
- MRPL15 (mitochondrial ribosomal protein L15)
- MRPL18 (mitochondrial ribosomal protein L18)
- MRPL21 (mitochondrial ribosomal protein L21)
- MRPL39 (mitochondrial ribosomal protein L39)
- MRPL45 (mitochondrial ribosomal protein L45)
- MRPL47 (mitochondrial ribosomal protein L47)
- MRPL9 (mitochondrial ribosomal protein L9)
- MRPS35 (mitochondrial ribosomal protein S35)
- MZT1 (mitotic spindle organizing protein 1)
- NAA20 (N-alpha-acetyltransferase 20, NatB catalytic subunit)
- NDUFA8 (NADH:ubiquinone oxidoreductase subunit A8)
- NDUFAB1 (NADH:ubiquinone oxidoreductase subunit AB1)
- NDUFAF2 (NADH:ubiquinone oxidoreductase complex assembly factor 2)
- NHP2 (NHP2 ribonucleoprotein)
- NOP16 (NOP16 nucleolar protein)
- OLA1 (Obg like ATPase 1)
- PA2G4 (proliferation-associated 2G4)
- PAK1IP1 (PAK1 interacting protein 1)
- PCNA (proliferating cell nuclear antigen)
- PDCD5 (programmed cell death 5)
- PDCL3 (phosducin like 3)
- PFDN2 (prefoldin subunit 2)
- PITPNB (phosphatidylinositol transfer protein beta)
- POLE3 (DNA polymerase epsilon 3, accessory subunit)
- POLR2K (RNA polymerase II, I and III subunit K)
- PPIH (peptidylprolyl isomerase H)
- PRPS2 (phosphoribosyl pyrophosphate synthetase 2)
- PSMA1 (proteasome 20S subunit alpha 1)
- PSMA4 (proteasome 20S subunit alpha 4)
- PSMA5 (proteasome 20S subunit alpha 5)
- PSMB2 (proteasome 20S subunit beta 2)
- PSMC5 (proteasome 26S subunit, ATPase 5)
- PSMG1 (proteasome assembly chaperone 1)
- PTGES3 (prostaglandin E synthase 3)
- RAN (RAN, member RAS oncogene family)
- RPA3 (replication protein A3)
- RPL26L1 (ribosomal protein L26 like 1)
- RPP40 (ribonuclease P/MRP subunit p40)
- SAAL1 (serum amyloid A like 1)
- SF3B6 (splicing factor 3b subunit 6)
- SLBP (stem-loop histone mRNA binding protein)
- SLC25A5 (solute carrier family 25 member 5)
- SNRPA1 (small nuclear ribonucleoprotein polypeptide A')
- SNRPC (small nuclear ribonucleoprotein polypeptide C)
- SNRPD2 (small nuclear ribonucleoprotein D2 polypeptide)
- SNRPE (small nuclear ribonucleoprotein polypeptide E)
- SNRPF (small nuclear ribonucleoprotein polypeptide F)
- SNRPG (small nuclear ribonucleoprotein polypeptide G)
- STRAP (serine/threonine kinase receptor associated protein)
- TAF9 (TATA-box binding protein associated factor 9)
- TEX30 (testis expressed 30)
- THOC7 (THO complex subunit 7)
- TIMM10 (translocase of inner mitochondrial membrane 10)
- TIMM23 (translocase of inner mitochondrial membrane 23)
- TIMM8A (translocase of inner mitochondrial membrane 8A)
- TIMM9 (translocase of inner mitochondrial membrane 9)
- TOMM5 (translocase of outer mitochondrial membrane 5)
- TOMM6 (translocase of outer mitochondrial membrane 6)
- TPRKB (TP53RK binding protein)
- TRMT10C (tRNA methyltransferase 10C, mitochondrial RNase P subunit)
- UBE2N (ubiquitin conjugating enzyme E2 N)
- UCHL5 (ubiquitin C-terminal hydrolase L5)
- UTP18 (UTP18 small subunit processome component)
- UTP4 (UTP4 small subunit processome component)
- VBP1 (VHL binding protein 1)
- YEATS4 (YEATS domain containing 4)

Set: Lymphoid Stem cell:Peripheral Blood
